Transcription factor: MAFF (MAF bZIP transcription factor F)
Species: Homo sapiens
Database: ChEA3 tissue library, ovary
Content: genes co-expressed with the factor in samples of this tissue

Co-expressed genes (300):
FGF23, LCMT2, RP11-113I24.1, PRRG3, CAPN12, RP11-328L11.1, SINHCAFP3, ARHGEF26, MTND6P12, COL8A1, RPS23P8, GMPSP1, FGF8, RPS6P7, RPL10AP2, RP11-356M20.2, AC079150.2, ARL8A, RP11-563H6.1, LCE3D, STK33P1, CTD-2510F5.6, RP11-715G15.2, RPL10P3, GCC1,
RPL23P4, CEMP1, HMGN1P8, CETN3, AL928654.7, RP3-399J4.2, RP11-366M4.17, SOX15, RP1-199H16.6, NDUFAF8, RP11-306K13.1, NKX6-2, RP11-126D17.1, KAT7, RP11-889L3.4, XAGE2, NACA4P, BEX5, KCNJ3, RP11-8L18.2, DPP6, RP1-22N22.1, RP11-40C6.2, RP11-691N7.6, MTND6P24,
RPL12P16, MTND1P23, TTI2, RPS29, DNAJB5P1, IER2, PIM3, RP11-777B9.5, RPS28, CLIC2, NPM1P40, RP11-329N22.2, RP11-174N3.4, CTD-2062F14.2, MLLT10P1, NOP56P1, RP4-814D15.2, NEUROD2, RP11-34P1.4, RPS6KA6, OSR2, AC006509.7, MT1M, RP11-380G5.3, RPL23AP31,
EI24, RP11-402P6.13, LCE3E, ZNF688, RPL23AP57, KISS1, UBALD2, HMGN1P26, RP11-74C1.2, SYCP3, SPAG7, ATP5MC1P6, THG1L, SPRR2G, SIRT7, RPS12, NEUROD1, FAM180A, HMGB1P5, NPM3, EMC3-AS1, RP11-1029F8.1, FAM25A, TBCA, SLC66A2,
SVIP, SOAT2, RP11-38O23.4, MTND3P25, CTD-2015H6.2, CST6, RP11-377K22.2, GS1-309P15.4, RP4-717I23.2, CCDC74BP1, SFN, MTCO3P8, RPL23AP58, LSMEM2, AC144530.1, HEPACAM, RP5-1052M9.1, NSUN5P2, RPL37P6, ZNF333, SF3B5, PLEKHA3, CYRIB, SNRPGP8, RP11-603J24.9,
AC024060.1, RP11-582E3.5, POP7, RP11-235D19.2, KCNJ2, SNRPCP15, RP11-66C24.1, KDF1, TFAP2C, KRT10, RP11-667M19.1, DOC2A, RP11-314A20.1, EMC6, FASTK, RP11-689E3.2, ATP5MG, RPSAP73, RNASEH2C, FTH1, NEDD4L, ANK3, RP11-318A15.7, C12orf71, SNRPB2,
Z97634.3, IRS2, SH3BP5L, RPS27A, PPP2R2C, RPL27A, CDKN2D, FSCN3, RPL23AP38, TMEM125, AC104698.2, MAGOH, RDM1, RAB12, CHMP4B, MAP2K3, IL23A, HNRNPA1P55, GDPGP1, SLC25A37, RP11-883G10.1, AC000089.3, NIPA2P5, KLLN, GBP1P1,
RP11-392P7.1, NUDT17, AFG3L2P1, LORICRIN, TMEM120B, RPSAP55, CMTM7, HOMER3, WNT7B, AC007228.8, PPP1R14B, CHCHD2, SEPTIN14P2, CELF4, RPSAP48, MT1E, NPB, JDP2, MBP, AC007326.12, PSMC1P10, NCALD, LRRC69, H4C3, MPHOSPH6,
FAU, ATAD3C, RP11-36C20.1, ARPC4, CTD-2206N4.4, AC008914.1, SLC25A48, KRT18P13, EMD, AC017080.1, CDS1, TXNL4A, BARX2, RP11-68I18.2, RP11-322A17.3, CIDEB, AC016753.1, RP11-296I10.5, NOX1, S100A14, LPAR4, ZPR1, PPIAP20, ZNF302, UBN1,
FRG1HP, RP11-203F10.1, TICAM1, RPS4Y1, ARTN, PAQR7, MLLT3, RPL34P6, GRIPAP1, GPM6A, HMGN1P33, RP11-477G18.2, EEF1A1P31, GARIN2, RBFA, MT1P3, EIF5AL1, PAGR1, COXFA4L3, PBDC1, DNAJC7, RP11-819M15.2, VSTM1, NCBP2AS2, LDLRAD3,
RP11-354K4.1, CHRNE, APH1A, TAGLN2, RELB, COPRS, AMD1P3, PSG2, RABL2B, AC110615.1, UBE2Q2P9, HMGB1P22, NSUN5, C1orf56, MRPS33, RP11-163E9.1, DCD, CTD-2538G9.3, SS18L2, PROSER2, RP11-118N24.2, GSTZ1, RP11-542C16.2, COX17, AC104772.1,
PA2G4P4, SYNGR2, RPL26P37, ZNF419, ST13P11, CIMIP2A, HERC2P7, SPOP, BCL2L12, ENY2, CTRL, ZMAT2, SULT1B1, RP3-378P9.2, MAL, SLC4A1, KRT81, HSPE1P16, MT-ND2, TRPM1, CHST5, TUFT1, NDUFB10P2, C5orf63, CPEB1
